hsa-miR-654-3p
Homo sapiens, Harmonizome dataset TargetScan Predicted Nonconserved microRNA Targets

Link: http://www.targetscan.org/cgi-bin/targetscan/vert_70/targetscan.cgi?mirg=hsa-miR-654-3p
Set type: microRNA
Association: target gene-microRNA associations predicted using nonconserved miRNA seed sequences
Measurement: association by computational motif search

Genes (392):
TLR2, SSBP2, CYP4B1, FOXA2, CKMT2, CCDC148, ZNF256, ANKRD30A, CLEC12B, ZNF100, PGBD3, TNIP3, ILDR2, TANK, OR51B2, ZNF347, PDK3, CENATAC, TNFAIP8, FBXO47, ZCCHC10, PITPNB, QRICH1, C2orf69, LMBR1,
SCYL3, RETSAT, DYSF, RFXAP, BICD2, CEP128, MB21D2, PARP11, SORBS1, SMR3B, GRPEL1, TMPRSS15, OXGR1, STX11, PCDH15, MAF, GJC1, MRE11, ZNF41, GPR107, ADH6, EMP1, STYX, HAUS6, ZNF431,
ZNF91, ZNF430, PTBP3, KLHL18, NR2E3, TRIQK, UBN2, SLC8A3, ARF4, ADGRA2, DCANP1, NHERF4, PDCD2, ZNF714, KCNV2, GPX8, CDH5, GLIPR1, PCDHB13, DCDC2, MT1B, ERAP2, CYP2S1, CLGN, LCE5A,
FRMD7, TSC2, H2AZ1, LYPLA1, FAM120AOS, WDSUB1, SEC14L2, PGBD1, SLC6A8, PLLP, CCNC, MAML3, IMPG1, ZNF75D, PCDH7, MARVELD2, COLEC12, SRD5A2, AGMAT, COLEC10, SCOC, RTL8C, MYBL1, MGST1, COX14,
RUFY2, SPICE1, ZNF567, CEACAM1, MED21, CCDC170, MSRB2, MBLAC2, PPP3CA, POPDC1, FUCA2, SCARF1, WEE1, ZNF175, SYNDIG1, KCNMA1, ZNF230, CCKBR, DNLZ, FAM86B2, FOXL2NB, MGLL, CDH10, MMP28, CLEC2B,
ZBP1, KCNIP4, LHX9, PLEKHH1, ZNF808, KIR2DL5A, BBS5, IL33, F9, DCAF17, TCAIM, MYOCD, RBMS2, MCTP2, LRP5L, RNF128, VSIG1, ODAM, SCP2, NBPF15, RAB33B, MLANA, ARHGAP24, APP, STOX1,
PMPCB, RBM41, TUT7, LRCH3, AADACL3, NBPF14, TIPRL, RITA1, STK17B, RND3, ZDBF2, PCLO, IFIT1B, DIS3, ZNF302, PHF6, TCAF1, TMTC4, KIR2DL5B, UTP14C, SNRNP48, LSS, EIF1, TMEM252, HOXD13,
CDH13, SLC41A1, SRSF7, FAM86B1, PKIA, CDK10, ZNF546, FAM86C1P, LIMD2, TMED7-TICAM2, ZSCAN30, TRIM63, C17orf75, KIFBP, DNAJB8, TEX36, PRRX1, DIPK2A, TICAM2, ARNT, MAP9, SCN8A, OSMR, EEF2KMT, SLC4A10,
SLC35D2, KCNJ15, SYNJ1, LYSET, CAPN9, MED17, SYT4, P2RX4, ARL13B, TTC28, USP48, BORCS5, PROK1, QKI, KYAT1, STARD3NL, IFIT5, ANXA4, DNMT3B, PEAK1, MYH10, PARPBP, PIGH, ABCA10, EID3,
ID1, ELK4, MIER1, TOPORS, ARHGAP28, MTCL2, EGF, TMSB15B, GRIK2, AJUBA, PEX11A, DCAF8L1, BTG1, DDX6, LDB3, NSDHL, LPAR2, ILF2, FUNDC2, AOC2, USP25, RUFY3, SCN11A, NUDT15, FIBIN,
ATP11B, CHMP1A, CERK, SENP2, DSC3, CEP97, NT5E, FBXO5, SAPCD1, SSTR2, SNAPIN, LEPROTL1, MCEMP1, PLA2R1, ESYT2, CSF2RB, DMC1, LOX, LIFR, MBNL3, NETO2, OAS3, STK17A, TRIM49C, ELF2,
RBFA, FLT1, CTDNEP1, EMC8, EPHA2, GLYATL2, ITIH6, MYO6, SPAST, CRACD, IFT57, ZNFX1, TAF5, PATE2, TCP10L, MSL3, WNT7B, MMP16, CDC23, PBLD, ERGIC2, ZNF518A, ALG1, TRPC6, HPGD,
STEAP1B, LHFPL6, TRIM49, SLBP, ENAH, FAN1, SHISA3, MEOX2, CAPN6, ETS2, PRR29, DNA2, MRPL44, RUNX1, TBX5, ZNF215, ZRANB1, ZNF845, INTS7, FOXI1, PSMG4, CFAP58, ZNF90, TLDC2, PUDP,
CHUK, GIMAP8, PIKFYVE, UBXN2A, CLDN12, CD28, DNAJC11, USF3, SFT2D2, NBPF11, BAGE4, SLC4A5, CCDC73, CRYBA1, BAGE5, AHCYL1, ADCY10, EPHA5, DARS1, MBOAT1, RRAS2, COPB2, GIGYF2, LYRM7, UBE2V2,
BTF3L4, CPSF6, GALR1, RCN1, ENTREP1, LRP4, NAALAD2, LAMP2, GLCCI1, PTPN13, AREL1, NUDCD1, PRKAR2A, DHRS12, SLC39A2, PER3, LITAF, SLC17A4, RALBP1, ZNF529, SEPTIN5, DACH1, SUGT1, SH2D1B, CYB5B,
SECISBP2L, PNN, WDFY2, TECRL, C5orf22, ZNF627, FUZ, MLLT3, FNBP1L, KLF12, ACSBG2, DMAC1, LDOC1, USP15, DEXI, ZNF92, ITGAM
